microRNA set: Timp2
Species: Mus musculus
Database: miEAA, miRTarBase mature

microRNAs (15):
mmu-miR-93-5p, mmu-miR-301b-3p, mmu-miR-106b-5p, mmu-miR-130b-3p, mmu-miR-291b-3p, mmu-miR-19b-3p, mmu-miR-130a-3p, mmu-miR-5101, mmu-miR-20b-5p, mmu-miR-19a-3p, mmu-miR-20a-5p, mmu-miR-106a-5p, mmu-miR-301a-3p, mmu-miR-721, mmu-miR-17-5p
